# GLIS1 (GLIS family zinc finger 1) (part 3 of 4)

Organism: Homo sapiens
Source: TFLink, small- and large-scale evidence

Targets, continued:
MRGPRG, MRI1, MRM1, MRM2, MRM3, MRNIP, MRO, MROH1, MROH5, MROH6, MROH8, MRPL1, MRPL10, MRPL11, MRPL12, MRPL13, MRPL14, MRPL15, MRPL16, MRPL18, MRPL19, MRPL2, MRPL20, MRPL21, MRPL22,
MRPL24, MRPL28, MRPL3, MRPL30, MRPL32, MRPL33, MRPL34, MRPL36, MRPL37, MRPL38, MRPL39, MRPL4, MRPL40, MRPL41, MRPL42, MRPL43, MRPL44, MRPL45, MRPL46, MRPL48, MRPL49, MRPL50, MRPL51, MRPL52, MRPL53,
MRPL54, MRPL55, MRPL57, MRPL58, MRPL9, MRPS11, MRPS12, MRPS14, MRPS15, MRPS16, MRPS17, MRPS18A, MRPS18B, MRPS18C, MRPS2, MRPS21, MRPS23, MRPS24, MRPS25, MRPS26, MRPS27, MRPS28, MRPS30, MRPS31, MRPS33,
MRPS34, MRPS35, MRPS5, MRPS6, MRPS7, MRRF, MRTFB, MRTO4, MS4A8, MSANTD2, MSANTD3, MSANTD4, MSC, MSH2, MSH5, MSH6, MSI1, MSI2, MSL1, MSL2, MSL3, MSLN, MSMO1, MSMP, MSN,
MSRA, MSRB1, MSRB3, MST1, MSX1, MT-ND1, MT-ND3, MT-ND4, MT-ND4L, MT1F, MT1X, MT2A, MTA1, MTA2, MTA3, MTAP, MTARC1, MTARC2, MTBP, MTCH1, MTCH2, MTCL1, MTCL2, MTCL3, MTCP1,
MTDH, MTERF1, MTERF2, MTERF3, MTERF4, MTF1, MTF2, MTFMT, MTFR1, MTFR1L, MTFR2, MTG1, MTG2, MTHFD1, MTHFD1L, MTHFD2, MTHFD2L, MTHFR, MTHFS, MTHFSD, MTIF2, MTIF3, MTM1, MTMR1, MTMR10,
MTMR12, MTMR14, MTMR2, MTMR4, MTMR7, MTMR9, MTNAP1, MTOR, MTPAP, MTPN, MTR, MTRES1, MTREX, MTRF1, MTRF1L, MTRFR, MTRR, MTSS1, MTSS2, MTTP, MTUS1, MTUS2, MTX1, MTX2, MUC1,
MUC12, MUC17, MUC2, MUC4, MUC5B, MUC6, MUL1, MUS81, MUTYH, MVB12A, MVB12B, MVD, MVK, MX1, MXD1, MXD3, MXD4, MXI1, MXRA7, MXRA8, MYADM, MYBBP1A, MYBL1, MYBL2, MYBPC1,
MYBPC2, MYBPH, MYBPHL, MYC, MYCBP, MYCBP2, MYCBPAP, MYCL, MYCN, MYD88, MYDGF, MYEF2, MYEOV, MYG1, MYH10, MYH11, MYH14, MYH7B, MYH9, MYL1, MYL10, MYL11, MYL12A, MYL12B, MYL3,
MYL5, MYL6, MYL6B, MYLIP, MYLK, MYLK3, MYNN, MYO10, MYO15A, MYO15B, MYO18A, MYO19, MYO1A, MYO1B, MYO1C, MYO1D, MYO1E, MYO1H, MYO3A, MYO5A, MYO5B, MYO5C, MYO6, MYO7A, MYO7B,
MYO9A, MYO9B, MYOCD, MYOD1, MYOF, MYOM1, MYOM2, MYOM3, MYORG, MYOZ3, MYPOP, MYRF, MYRIP, MYSM1, MYZAP, MZB1, MZF1, MZT1, MZT2A, MZT2B, N4BP1, N4BP2, N4BP2L1, N4BP2L2, N4BP3,
NAA10, NAA15, NAA16, NAA20, NAA30, NAA35, NAA38, NAA40, NAA60, NAA80, NAAA, NAALAD2, NAB1, NAB2, NABP1, NABP2, NACA, NACAD, NACC1, NACC2, NADK, NADK2, NADSYN1, NAE1, NAF1,
NAGA, NAGK, NAGLU, NAGPA, NAIF1, NALF1, NAMPT, NANOS1, NANOS3, NANP, NANS, NAP1L1, NAP1L2, NAP1L4, NAPA, NAPB, NAPEPLD, NAPG, NAPRT, NARF, NARS2, NASP, NAT1, NAT10, NAT14,
NAT9, NATD1, NAV1, NAV2, NAXD, NBDY, NBEA, NBEAL1, NBEAL2, NBL1, NBN, NBPF1, NBPF11, NBPF14, NBPF3, NBR1, NCALD, NCAM1, NCAPD2, NCAPD3, NCAPG, NCAPG2, NCAPH, NCAPH2, NCBP1,
NCBP2, NCBP2AS2, NCBP2L, NCBP3, NCDN, NCEH1, NCK1, NCK2, NCKAP1L, NCKAP5L, NCLN, NCMAP, NCOA1, NCOA2, NCOA3, NCOA4, NCOA5, NCOA6, NCOA7, NCOR1, NCOR2, NCR3LG1, NCS1, NCSTN, NDC1,
NDC80, NDE1, NDEL1, NDFIP2, NDNF, NDOR1, NDRG1, NDRG2, NDRG3, NDRG4, NDST1, NDST3, NDUFA10, NDUFA11, NDUFA12, NDUFA13, NDUFA2, NDUFA3, NDUFA5, NDUFA6, NDUFA7, NDUFA8, NDUFA9, NDUFAB1, NDUFAF1,
NDUFAF2, NDUFAF3, NDUFAF4, NDUFAF5, NDUFAF6, NDUFAF7, NDUFAF8, NDUFB1, NDUFB10, NDUFB11, NDUFB2, NDUFB3, NDUFB6, NDUFB8, NDUFB9, NDUFC1, NDUFC2, NDUFC2-KCTD14, NDUFS1, NDUFS2, NDUFS3, NDUFS4, NDUFS5, NDUFS7, NDUFS8,
NDUFV1, NDUFV2, NDUFV3, NEBL, NECAB2, NECAB3, NECAP1, NECAP2, NECTIN1, NECTIN2, NECTIN3, NEDD1, NEDD4, NEDD4L, NEDD8, NEDD8-MDP1, NEFH, NEFL, NEFM, NEIL1, NEIL2, NEIL3, NEK1, NEK10, NEK11,
NEK2, NEK3, NEK4, NEK5, NEK6, NEK7, NEK8, NEK9, NELFA, NELFB, NELFCD, NELFE, NELL1, NELL2, NEMF, NEMP1, NEMP2, NENF, NEO1, NES, NET1, NEU1, NEU3, NEU4, NEURL1,
NEURL1B, NEURL2, NEURL4, NEUROD2, NEUROG1, NEUROG2, NEUROG3, NEXN, NF1, NF2, NFAM1, NFASC, NFAT5, NFATC1, NFATC2, NFATC2IP, NFATC3, NFATC4, NFE2, NFE2L1, NFE2L2, NFE2L3, NFIA, NFIB, NFIC,
NFIL3, NFIX, NFKB1, NFKB2, NFKBIA, NFKBIB, NFKBID, NFKBIE, NFKBIL1, NFKBIZ, NFRKB, NFS1, NFU1, NFX1, NFXL1, NFYA, NFYC, NGEF, NGF, NGFR, NGLY1, NGRN, NHEJ1, NHERF1, NHERF2,
NHERF4, NHLRC2, NHLRC3, NHLRC4, NHP2, NHS, NHSL1, NHSL2, NHSL3, NIBAN1, NIBAN3, NICN1, NICOL1, NID1, NID2, NIF3L1, NIM1K, NIN, NINL, NIP7, NIPA1, NIPAL1, NIPAL2, NIPAL3, NIPAL4,
NIPBL, NIPSNAP1, NIPSNAP2, NIPSNAP3A, NISCH, NIT1, NIT2, NKAIN1, NKAIN2, NKAIN4, NKAPD1, NKD1, NKD2, NKIRAS1, NKIRAS2, NKPD1, NKTR, NKX2-1, NKX2-2, NKX2-5, NKX2-8, NKX3-1, NKX3-2, NKX6-1, NKX6-2,
NLE1, NLGN1, NLGN2, NLRC5, NLRP1, NLRP6, NLRX1, NMD3, NME1, NME2, NME3, NME4, NME5, NME6, NME7, NME9, NMNAT1, NMNAT3, NMRAL1, NMRK1, NMRK2, NMT1, NMU, NMUR1, NNMT,
NNT, NOAZFP, NOB1, NOC2L, NOC3L, NOC4L, NOCT, NOD1, NOG, NOL10, NOL11, NOL12, NOL3, NOL4, NOL4L, NOL6, NOL7, NOL9, NOLC1, NOM1, NOMO2, NONO, NOP10, NOP14, NOP16,
NOP2, NOP53, NOP56, NOP58, NOPCHAP1, NOS1AP, NOS2, NOS3, NOSIP, NOTCH1, NOTUM, NOVA1, NOVA2, NOX5, NOXA1, NOXO1, NPAS1, NPAS2, NPAS3, NPBWR2, NPC1, NPC2, NPDC1, NPEPPS, NPFFR2,
NPHP3, NPHP4, NPHS1, NPIPB2, NPL, NPLOC4, NPM1, NPM2, NPNT, NPPA, NPPB, NPPC, NPR3, NPRL2, NPRL3, NPTN, NPTX1, NPTX2, NPTXR, NPY1R, NQO1, NQO2, NR0B1, NR0B2, NR1D1,
NR1D2, NR1H2, NR1H3, NR2C1, NR2C2, NR2E1, NR2F1, NR2F6, NR3C1, NR3C2, NR4A1, NR4A2, NR6A1, NRARP, NRAS, NRBF2, NRBP1, NRBP2, NRCAM, NRDC, NREP, NRF1, NRG1, NRG2, NRG4,
NRGN, NRIP1, NRIP2, NRL, NRM, NRN1, NRP1, NRP2, NRROS, NRSN2, NRXN2, NRXN3, NSA2, NSD1, NSD2, NSD3, NSDHL, NSFL1C, NSG1, NSG2, NSL1, NSMAF, NSMCE1, NSMCE2, NSMCE4A,
NSMF, NSRP1, NSUN2, NSUN3, NSUN4, NSUN5, NSUN6, NT5C1A, NT5C2, NT5C3B, NT5DC2, NT5DC3, NT5DC4, NTAN1, NTAQ1, NTHL1, NTMT1, NTN1, NTN3, NTN4, NTNG1, NTNG2, NTPCR, NTRK1, NTRK2,
NTSR1, NUAK1, NUAK2, NUB1, NUBPL, NUCB1, NUCB2, NUCKS1, NUCLEOLIN, NUDCD2, NUDCD3, NUDT1, NUDT10, NUDT11, NUDT13, NUDT14, NUDT15, NUDT16, NUDT16L1, NUDT17, NUDT18, NUDT19, NUDT2, NUDT22, NUDT3,
NUDT4, NUDT4B, NUDT5, NUDT6, NUDT8, NUDT9, NUF2, NUFIP2, NUMA1, NUMB, NUMBL, NUP133, NUP153, NUP155, NUP188, NUP210, NUP214, NUP37, NUP42, NUP43, NUP50, NUP54, NUP62, NUP85, NUP88,
NUP93, NUP98, NUS1, NUSAP1, NUTF2, NUTM1, NVL, NXF1, NXN, NXNL2, NXPE3, NXPH1, NXPH2, NXPH3, NXPH4, NXT1, NXT2, NYAP1, NYNRIN, NYX, OAF, OARD1, OASL, OAT, OAZ1,
OAZ2, OAZ3, OBI1, OBSCN, OBSCN-AS1, OBSL1, OCA2, OCC1, OCEL1, OCIAD1, OCIAD2, OCLN, ODAD1, ODAD3, ODAD4, ODC1, ODF2, ODF4, ODR4, OGA, OGDH, OGDHL, OGFOD2, OGFOD3, OGFR,
OGFRL1, OGG1, OGT, OIP5, OLFM1, OLFM2, OLFM3, OLFML2A, OLFML2B, OLIG1, OLIG2, OMA1, ONECUT1, ONECUT2, OPA1, OPA3, OPHN1, OPRL1, OPRM1, OPTN, OR6C70, OR7A5, OR8S1, ORAI1, ORAI2,
ORAI3, ORC1, ORC2, ORC3, ORC4, ORC5, ORC6, ORMDL1, ORMDL2, ORMDL3, OSBP, OSBP2, OSBPL10, OSBPL11, OSBPL1A, OSBPL2, OSBPL3, OSBPL5, OSBPL6, OSBPL7, OSBPL8, OSBPL9, OSCAR, OSCP1, OSER1,
OSGEP, OSGEPL1, OSGIN1, OSGIN2, OSM, OSMR, OSR2, OST4, OSTC, OSTF1, OSTM1, OTOF, OTOG, OTUB1, OTUB2, OTUD1, OTUD3, OTUD4, OTUD5, OTUD7A, OTUD7B, OTULIN, OTULINL, OTX1, OVCA2,
OVGP1, OVOL1, OVOL2, OVOL3, OXA1L, OXCT1, OXLD1, OXNAD1, OXR1, OXSM, OXSR1, OXTR, P2RX2, P2RX3, P2RX4, P2RX5, P2RX6, P2RX7, P2RY11, P2RY2, P3H1, P3H2, P3H3, P3H4, P4HA1,
P4HA2, P4HB, P4HTM, PA2G4, PAAF1, PAAT, PABIR2, PABIR3, PABPC1, PABPC1L, PABPC4, PABPN1, PACC1, PACRG, PACRGL, PACS1, PACS2, PACSIN1, PACSIN2, PACSIN3, PADI1, PADI2, PADI4, PAF1, PAFAH1B1,
PAFAH1B2, PAFAH2, PAGR1, PAICS, PAIP1, PAIP2, PAIP2B, PAK1, PAK2, PAK3, PAK4, PAK5, PAK6, PALB2, PALD1, PALLD, PALM, PALM2AKAP2, PALM3, PALS1, PAM, PAM16, PAMR1, PAN2, PAN3,
PANK1, PANK2, PANK3, PANK4, PANO1, PANX1, PANX2, PAOX, PAPLN, PAPOLA, PAPPA2, PAPSS1, PAPSS2, PAQR3, PAQR4, PAQR5, PAQR8, PAQR9, PARD3B, PARD6A, PARG, PARK7, PARL, PARM1, PARN,
PARP1, PARP10, PARP11, PARP12, PARP14, PARP16, PARP2, PARP3, PARP4, PARP6, PARP8, PARP9, PARPBP, PARS2, PARVG, PASK, PATJ, PATL1, PATZ1, PAWR, PAX1, PAX2, PAX3, PAX6, PAX8,
PAX9, PAXBP1, PAXIP1, PAXX, PBDC1, PBK, PBLD, PBRM1, PBX1, PBX2, PBX3, PBX4, PC, PCBD1, PCBD2, PCBP1, PCBP2, PCBP3, PCBP4, PCCA, PCCB, PCDH1, PCDH10, PCDH12, PCDH15,
PCDH19, PCDH8, PCDHA10, PCDHAC1, PCDHAC2, PCDHB14, PCDHGA11, PCDHGC3, PCDHGC4, PCED1A, PCED1B, PCF11, PCGF1, PCGF2, PCGF3, PCGF5, PCGF6, PCID2, PCIF1, PCK1, PCK2, PCLAF, PCLO, PCM1, PCMT1,
PCMTD1, PCMTD2, PCNA, PCNP, PCNT, PCNX1, PCNX2, PCNX3, PCNX4, PCOLCE, PCOLCE2, PCP4, PCP4L1, PCSK1, PCSK2, PCSK4, PCSK5, PCSK6, PCSK7, PCTP, PCYOX1, PCYOX1L, PCYT1A, PCYT2, PDCD1,
PDCD10, PDCD11, PDCD2, PDCD2L, PDCD4, PDCD5, PDCD6, PDCD6IP, PDCD7, PDCL, PDCL3, PDE11A, PDE12, PDE1B, PDE2A, PDE3A, PDE3B, PDE4A, PDE4B, PDE4C, PDE4D, PDE5A, PDE6B, PDE6D, PDE6G,
PDE7A, PDE7B, PDE8A, PDE9A, PDF, PDGFA, PDGFB, PDGFC, PDGFD, PDGFRA, PDGFRB, PDGFRL, PDHA1, PDHX, PDIA3, PDIA4, PDIA5, PDIA6, PDIK1L, PDK1, PDK2, PDK3, PDK4, PDLIM1, PDLIM2,
PDLIM3, PDLIM4, PDLIM5, PDLIM7, PDP1, PDP2, PDPK1, PDPN, PDPR, PDRG1, PDS5A, PDS5B, PDSS2, PDXDC1, PDXK, PDXP, PDZD11, PDZD2, PDZD4, PDZD7, PDZD8, PDZD9, PDZK1, PDZRN3, PEAK1,
PEAK3, PEBP1, PEBP4, PECR, PEDS1, PEDS1-UBE2V1, PEF1, PEG10, PELI1, PELI2, PELI3, PELO, PELP1, PEMT, PEPD, PER1, PER2, PER3, PERM1, PERP, PES1, PET117, PEX1, PEX10, PEX11A,
PEX11G, PEX13, PEX14, PEX16, PEX19, PEX2, PEX26, PEX3, PEX5, PEX5L, PEX6, PFAS, PFDN2, PFDN4, PFDN5, PFDN6, PFKFB2, PFKFB3, PFKFB4, PFKL, PFKM, PFKP, PFN1, PFN2, PFN4,
PGAM1, PGAM5, PGAP1, PGAP2, PGAP3, PGAP4, PGAP6, PGBD1, PGBD2, PGBD3, PGBD4, PGBD5, PGCKA1, PGD, PGF, PGGHG, PGGT1B, PGK1, PGLS, PGLYRP2, PGLYRP4, PGM1, PGM2, PGM2L1, PGM3,
PGP, PGPEP1, PGRMC1, PGRMC2, PGS1, PHACTR2, PHACTR3, PHACTR4, PHAF1, PHAX, PHB1, PHB2, PHC1, PHC2, PHC3, PHF1, PHF10, PHF11, PHF12, PHF13, PHF14, PHF19, PHF2, PHF20, PHF21A,
PHF21B, PHF23, PHF24, PHF3, PHF5A, PHF6, PHF7, PHF8, PHGDH, PHIP, PHKA1, PHKA2, PHKB, PHKG1, PHKG2, PHLDA1, PHLDA2, PHLDA3, PHLDB1, PHLDB2, PHLDB3, PHLPP1, PHLPP2, PHOSPHO1, PHOSPHO2,
PHOX2B, PHPT1, PHRF1, PHTF1, PHTF2, PHYH, PHYHD1, PHYHIP, PHYKPL, PI4KA, PI4KB, PIANP, PIAS1, PIAS2, PIAS3, PIAS4, PIBF1, PICALM, PICK1, PIDD1, PIERCE1, PIERCE2, PIEZO1, PIEZO2, PIF1,
PIGA, PIGB, PIGBOS1, PIGC, PIGF, PIGG, PIGH, PIGK, PIGL, PIGM, PIGN, PIGO, PIGP, PIGQ, PIGS, PIGT, PIGU, PIGV, PIGW, PIGX, PIGZ, PIH1D1, PIH1D2, PIK3AP1, PIK3C2B,
PIK3CD, PIK3IP1, PIK3R1, PIK3R2, PIK3R3, PIK3R4, PIK3R5, PIKFYVE, PIM1, PIM2, PIM3, PIMREG, PIN1, PIN4, PINK1, PINX1, PIP4K2A, PIP4K2B, PIP4K2C, PIP4P1, PIP4P2, PIP5K1A, PIP5K1C, PIP5KL1, PIPOX,
PIR, PISD, PITPNA, PITPNB, PITPNC1, PITPNM1, PITPNM2, PITPNM3, PITRM1, PITX1, PITX2, PITX3, PIWIL1, PIWIL2, PIWIL3, PJA2, PJVK, PKD1, PKD1L2, PKD2, PKD2L2, PKDCC, PKIA, PKIB, PKIG,
PKM, PKMYT1, PKN1, PKN2, PKN3, PKNOX1, PKNOX2, PKP2, PKP3, PKP4, PLA1A, PLA2G12A, PLA2G15, PLA2G3, PLA2G4B, PLA2G4C, PLA2G4D, PLA2G4E, PLA2G4F, PLA2G6, PLA2G7, PLA2R1, PLAA, PLAAT4, PLAC8,
PLAC9, PLAG1, PLAGL2, PLAT, PLAU, PLAUR, PLB1, PLBD2, PLCB1, PLCB2, PLCB3, PLCB4, PLCD1, PLCD3, PLCE1, PLCG1, PLCG2, PLCH1, PLCH2, PLCL2, PLCXD1, PLCXD2, PLD1, PLD2, PLD3,
PLD4, PLD5, PLD6, PLEC, PLEKHA1, PLEKHA2, PLEKHA3, PLEKHA4, PLEKHA5, PLEKHA6, PLEKHA7, PLEKHA8, PLEKHB1, PLEKHB2, PLEKHF1, PLEKHF2, PLEKHG1, PLEKHG2, PLEKHG3, PLEKHG4, PLEKHG4B, PLEKHG5, PLEKHG6, PLEKHG7, PLEKHH1,
PLEKHH2, PLEKHH3, PLEKHJ1, PLEKHM1, PLEKHM2, PLEKHM3, PLEKHN1, PLEKHO1, PLIN1, PLIN3, PLIN4, PLIN5, PLK1, PLK2, PLK3, PLK5, PLLP, PLOD1, PLOD2, PLOD3, PLP2, PLPBP, PLPP1, PLPP3, PLPP4,
PLPP5, PLPP6, PLPPR2, PLRG1, PLS1, PLS3, PLSCR1, PLSCR3, PLSCR4, PLTP, PLXDC1, PLXDC2, PLXNA2, PLXNA3, PLXNA4, PLXNB1, PLXNB2, PLXNB3, PLXNC1, PLXND1, PM20D2, PMAIP1, PMEL, PMEPA1, PMF1,
PML, PMM2, PMP22, PMPCA, PMS1, PMS2, PMVK, PNCK, PNISR, PNKD, PNKP, PNMA1, PNMA2, PNMT, PNN, PNO1, PNP, PNPLA2, PNPLA3, PNPLA6, PNPLA7, PNPLA8, PNPO, PNPT1, PNRC1,
PNRC2, POC1A, POC1B, POC1B-GALNT4, POC5, PODXL, PODXL2, POFUT1, POFUT2, POFUT3, POFUT4, POGK, POGLUT1, POGLUT3, POGZ, POLA1, POLA2, POLB, POLD1, POLD2, POLD3, POLD4, POLDIP2, POLDIP3, POLE,
POLE2, POLE3, POLE4, POLG, POLG2, POLH, POLI, POLK, POLL, POLM, POLN, POLQ, POLR1A, POLR1D, POLR1E, POLR1G, POLR1H, POLR2A, POLR2B, POLR2C, POLR2D, POLR2E, POLR2F, POLR2G, POLR2H,
POLR2I, POLR2J, POLR2J3, POLR2K, POLR2M, POLR3A, POLR3B, POLR3C, POLR3D, POLR3E, POLR3F, POLR3G, POLR3H, POLR3K, POLRMT, POM121, POM121C, POM121L2, POMGNT1, POMGNT2, POMK, POMP, POMT1, POMT2, POMZP3,
PON2, POP1, POP4, POP7, POPDC1, POPDC2, PORCN, POT1, POU2AF1, POU2F1, POU2F2, POU2F3, POU3F1, POU3F2, POU3F3, POU4F1, POU4F2, POU4F3, POU6F1, POU6F2, PPA1, PPA2, PPAN, PPARA, PPARD,
PPARG, PPARGC1A, PPAT, PPCDC, PPCS, PPFIA1, PPFIA2, PPFIA3, PPFIA4, PPFIBP1, PPFIBP2, PPHLN1, PPIA, PPIB, PPIC, PPID, PPIE, PPIF, PPIG, PPIH, PPIL2, PPIL3, PPIL4, PPIL6, PPIP5K2,
PPL, PPM1A, PPM1B, PPM1D, PPM1E, PPM1F, PPM1H, PPM1J, PPM1K, PPM1L, PPM1M, PPM1N, PPME1, PPOX, PPP1CA, PPP1CB, PPP1CC, PPP1R10, PPP1R11, PPP1R12A, PPP1R12B, PPP1R12C, PPP1R13B, PPP1R13L, PPP1R14A,
PPP1R14B, PPP1R14C, PPP1R15B, PPP1R16A, PPP1R18, PPP1R1A, PPP1R1B, PPP1R1C, PPP1R2, PPP1R21, PPP1R26, PPP1R35, PPP1R37, PPP1R3B, PPP1R3D, PPP1R3E, PPP1R3G, PPP1R42, PPP1R7, PPP1R8, PPP1R9A, PPP1R9B, PPP2CA, PPP2CB, PPP2R1A,
PPP2R1B, PPP2R2A, PPP2R2B, PPP2R2C, PPP2R2D, PPP2R3A, PPP2R3B, PPP2R3C, PPP2R5A, PPP2R5B, PPP2R5C, PPP2R5E, PPP3CA, PPP3CB, PPP3CC, PPP3R1, PPP4C, PPP4R1, PPP4R2, PPP4R3A, PPP4R3B, PPP4R4, PPP5C, PPP5D1P, PPP6C,
PPP6R1, PPP6R2, PPP6R3, PPRC1, PPT1, PPT2, PPWD1, PQBP1, PRADC1, PRAF2, PRAG1, PRAM1, PRAME, PRC1, PRCC, PRCD, PRCP, PRDM10, PRDM11, PRDM12, PRDM15, PRDM16, PRDM2, PRDM5, PRDM6,
PRDM8, PRDX1, PRDX2, PRDX3, PRDX4, PRDX5, PRDX6, PREB, PRELID1, PRELID2, PRELID3A, PREP, PREPL, PREX1, PREX2, PRG2, PRH1, PRICKLE1, PRICKLE2, PRICKLE3, PRICKLE4, PRIM1, PRIM2, PRIMA1, PRIMPOL,
PRKAA1, PRKAA2, PRKAB1, PRKAB2, PRKACA, PRKACB, PRKAG1, PRKAG2, PRKAR1A, PRKAR1B, PRKAR2A, PRKAR2B, PRKCB, PRKCE, PRKCG, PRKCH, PRKCI, PRKCQ, PRKCSH, PRKCZ, PRKD2, PRKD3, PRKDC, PRKG1, PRKG2,
PRKN, PRKRA, PRKRIP1, PRLR, PRMT1, PRMT2, PRMT2IP, PRMT3, PRMT5, PRMT6, PRMT7, PRMT8, PRMT9, PRND, PRNP, PRNT, PROB1, PROC, PROCA1, PROCR, PROK2, PROKR1, PROM1, PRORP, PROS1,
PROSER1, PROSER2, PROSER3, PROX1, PROX2, PROZ, PRPF18, PRPF19, PRPF3, PRPF31, PRPF38A, PRPF38B, PRPF39, PRPF4, PRPF40A, PRPF40B, PRPF6, PRPF8, PRPH, PRPS1, PRPS2, PRPSAP1, PRPSAP2, PRR11, PRR14,
PRR14L, PRR15, PRR22, PRR29, PRR3, PRR35, PRR36, PRR4, PRR5, PRR5L, PRR7, PRRC2A, PRRC2B, PRRC2C, PRRG2, PRRG4, PRRT1, PRRT3, PRRT4, PRRX2, PRSS1, PRSS12, PRSS16, PRSS2, PRSS22,
PRSS23, PRSS27, PRSS35, PRSS36, PRSS48, PRSS51, PRSS53, PRSS56, PRSS8, PRTFDC1, PRTG, PRTN3, PRUNE1, PRUNE2, PRXL2A, PRXL2B, PRXL2C, PSAPL1, PSAT1, PSCA, PSD, PSD2, PSD3, PSEN2, PSENEN,
PSG11, PSG4, PSIP1, PSMA1, PSMA2, PSMA4, PSMA5, PSMA6, PSMA7, PSMB1, PSMB3, PSMB4, PSMB5, PSMB6, PSMB9, PSMC1, PSMC2, PSMC3, PSMC3IP, PSMC4, PSMC5, PSMC6, PSMD1, PSMD10, PSMD11,
PSMD12, PSMD13, PSMD14, PSMD2, PSMD3, PSMD4, PSMD6, PSMD7, PSMD8, PSMD9, PSME1, PSME2, PSME3, PSME3IP1, PSME4, PSMF1, PSMG1, PSMG2, PSMG3, PSMG4, PSORS1C1, PSPC1, PSPH, PSRC1, PSTK,
PSTPIP1, PSTPIP2, PTAR1, PTBP1, PTBP2, PTBP3, PTCD1, PTCD2, PTCD3, PTCH1, PTCH2, PTCHD1, PTCHD4, PTDSS1, PTDSS2, PTEN, PTER, PTF1A, PTGDS, PTGER1, PTGER2, PTGER3, PTGER4, PTGES, PTGES2,
PTGES3, PTGES3L, PTGFR, PTGIR, PTGR1, PTGR2, PTGR3, PTGS1, PTGS2, PTH1R, PTHLH, PTK2, PTK2B, PTK7, PTMA, PTMS, PTOV1, PTP4A1, PTP4A2, PTP4A3, PTPA, PTPDC1, PTPMT1, PTPN1, PTPN11,
PTPN12, PTPN13, PTPN14, PTPN18, PTPN21, PTPN23, PTPN4, PTPN5, PTPN6, PTPN9, PTPRA, PTPRB, PTPRD, PTPRE, PTPRF, PTPRG, PTPRH, PTPRJ, PTPRK, PTPRN, PTPRN2, PTPRO, PTPRQ, PTPRR, PTPRS,
PTPRU, PTPRZ1, PTRH2, PTRHD1, PTS, PTTG1, PTTG1IP, PUDP, PUF60, PUM1, PUM2, PUM3, PURA, PURB, PURG, PUS1, PUS10, PUS7, PUS7L, PUSL1, PVALB, PVALEF, PVR, PWP1, PWP2,
PWWP2A, PWWP3A, PXDC1, PXK, PXMP2, PXN, PXYLP1, PYCR1, PYCR2, PYCR3, PYGM, PYGO1, PYGO2, PYM1, PYROXD1, PYROXD2, PYURF, QARS1, QDPR, QKI, QNG1, QPCT, QPCTL, QPRT, QRFPR,
QRICH1, QRSL1, QSOX1, QTGAL, QTMAN, QTRT1, QTRT2, R3HCC1, R3HCC1L, R3HDM1, R3HDM2, R3HDM4, RAB10, RAB11A, RAB11B, RAB11FIP1, RAB11FIP2, RAB11FIP3, RAB11FIP4, RAB11FIP5, RAB13, RAB14, RAB18, RAB19, RAB1A,
RAB1B, RAB21, RAB22A, RAB23, RAB24, RAB25, RAB26, RAB27A, RAB28, RAB29, RAB2B, RAB30, RAB31, RAB32, RAB33B, RAB34, RAB35, RAB36, RAB37, RAB38, RAB39B, RAB3B, RAB3D, RAB3GAP2, RAB3IL1,
RAB3IP, RAB40B, RAB40C, RAB43, RAB4A, RAB4B, RAB5A, RAB5B, RAB5C, RAB5IF, RAB6A, RAB6B, RAB7A, RAB8A, RAB8B, RAB9A, RAB9B, RABAC1, RABEP1, RABEPK, RABGAP1, RABGAP1L, RABGEF1, RABGGTA, RABGGTB,
RABL3, RABL6, RAC1, RAC2, RAC3, RACGAP1, RACK1, RAD1, RAD17, RAD18, RAD21, RAD21L1, RAD23A, RAD23B, RAD50, RAD51, RAD51AP1, RAD51B, RAD51C, RAD51D, RAD52, RAD54L, RAD9A, RAD9B, RADIL,
RADX, RAE1, RAET1L, RAF1, RAG1, RAG2, RAI1, RAI14, RAI2, RALA, RALB, RALBP1, RALGAPA1, RALGAPA2, RALGAPB, RALGDS, RALGPS1, RALGPS2, RALY, RALYL, RAMAC, RAMP1, RAN, RANBP1, RANBP10,
RANBP17, RANBP2, RANBP3, RANBP3L, RANBP6, RANBP9, RANGAP1, RANGRF, RAP1A, RAP1B, RAP1GAP, RAP1GAP2, RAP1GDS1, RAP2A, RAP2C, RAPGEF2, RAPGEF3, RAPGEF4, RAPGEF5, RAPGEF6, RAPGEFL1, RAPH1, RARA, RARB, RARG,
RARS1, RARS2, RASA1, RASA2, RASA3, RASA4, RASAL1, RASAL2, RASD1, RASD2, RASEF, RASGEF1A, RASGEF1B, RASGEF1C, RASGRF1, RASGRF2, RASGRP2, RASGRP3, RASIP1, RASL10A, RASL10B, RASL11A, RASL11B, RASSF1, RASSF10,
RASSF2, RASSF3, RASSF4, RASSF5, RASSF6, RASSF7, RASSF8, RASSF9, RAVER1, RAVER2, RAX2, RB1, RB1CC1, RBBP4, RBBP5, RBBP6, RBBP7, RBBP8, RBBP9, RBCK1, RBFA, RBFOX2, RBFOX3, RBIS, RBKS,
RBL1, RBL2, RBM10, RBM11, RBM12, RBM12B, RBM14, RBM15, RBM15B, RBM18, RBM19, RBM20, RBM22, RBM23, RBM24, RBM25, RBM26, RBM27, RBM28, RBM3, RBM33, RBM34, RBM38, RBM39, RBM4,
RBM42, RBM43, RBM45, RBM47, RBM48, RBM4B, RBM5, RBM6, RBM7, RBM8A, RBMS1, RBMS3, RBMX, RBMX2, RBMXL1, RBP1, RBP7, RBPJ, RBPMS, RBPMS2, RBSN, RBX1, RC3H1, RC3H2, RCAN1,
RCAN2, RCAN3, RCBTB1, RCBTB2, RCC1, RCC2, RCCD1, RCE1, RCHY1, RCL1, RCN1, RCN2, RCOR1, RCOR2, RCOR3, RDH10, RDH11, RDH13, RDH14, RDM1, RDX, RECK, RECQL4, RECQL5, REEP1,
REEP2, REEP4, REEP5, REEP6, REL, RELA, RELB, RELCH, RELL1, RELL2, RELN, RELT, REM2, REPIN1, REPS1, RER1, RERE, RERG, RESF1, REST, RET, RETN, RETREG1, RETREG2, RETREG3,
REV1, REV3L, REX1BD, REXO1, REXO2, REXO4, REXO5, RFC1, RFC2, RFC5, RFESD, RFFL, RFK, RFLNA, RFNG, RFPL2, RFTN1, RFX1, RFX2, RFX3, RFX4, RFX5, RFX7, RFXANK, RFXAP,
RGCC, RGL1, RGL2, RGMA, RGMB, RGP1, RGR, RGS10, RGS12, RGS14, RGS16, RGS17, RGS20, RGS3, RGS5, RGS6, RGS7, RGS7BP, RGS8, RGS9, RGS9BP, RGSL1, RHBDD1, RHBDD2, RHBDD3,
RHBDF1, RHBDF2, RHBDL3, RHCE, RHCG, RHEB, RHEBL1, RHO, RHOA, RHOB, RHOBTB1, RHOBTB2, RHOBTB3, RHOC, RHOD, RHOF, RHOG, RHOH, RHOJ, RHOQ, RHOT1, RHOT2, RHOV, RHPN1, RHPN2,
RIBC1, RIBC2, RIC1, RIC8A, RIC8B, RICTOR, RIDA, RIF1, RIGI, RIIAD1, RILP, RILPL1, RIMBP3, RIMKLB, RIMOC1, RIMS1, RIMS2, RIMS3, RIN3, RING1, RINL, RINT1, RIOK1, RIOK3, RIOX1,
RIOX2, RIPK2, RIPK4, RIPOR1, RIPPLY1, RIPPLY2, RIT1, RIT2, RITA1, RLF, RLIG1, RMC1, RMDN1, RMDN2, RMDN3, RMI1, RMND1, RMND5A, RMND5B, RMP64, RNASE4, RNASEH1, RNASEH2B, RNASEH2C, RNASEK,
RNASEK-C17orf49, RNASEL, RNASET2, RND1, RND2, RND3, RNF103, RNF11, RNF111, RNF113A, RNF114, RNF115, RNF121, RNF122, RNF123, RNF125, RNF126, RNF128, RNF13, RNF130, RNF138, RNF139, RNF14, RNF141, RNF144B,
RNF145, RNF150, RNF152, RNF157, RNF166, RNF167, RNF168, RNF170, RNF180, RNF182, RNF185, RNF187, RNF19A, RNF19B, RNF2, RNF20, RNF207, RNF208, RNF212, RNF212B, RNF213, RNF214, RNF215, RNF216, RNF217,
RNF220, RNF225, RNF227, RNF24, RNF25, RNF31, RNF32, RNF34, RNF38, RNF4, RNF40, RNF41, RNF43, RNF44, RNF6, RNF7, RNF8, RNFT2, RNH1, RNMT, RNPEPL1, RNPS1, RO60, ROBO1, ROBO2,
ROBO3, ROCK1, ROCK2, ROGDI, ROM1, ROMO1, ROPN1L, ROR1, ROR2, RORA, RORC, RP1, RP1L1, RP2, RP9, RPA1, RPA2, RPA3, RPAIN, RPAP1, RPAP2, RPAP3, RPE, RPE65, RPF2,
RPGR, RPGRIP1L, RPH3A, RPH3AL, RPL10, RPL10A, RPL12, RPL13, RPL13A, RPL15, RPL17, RPL17-C18orf32, RPL18, RPL18A, RPL22, RPL22L1, RPL23, RPL23A, RPL24, RPL26, RPL26L1, RPL27, RPL27A, RPL28, RPL29,
RPL3, RPL30, RPL31, RPL35, RPL35A, RPL36, RPL36A, RPL36A-HNRNPH2, RPL37, RPL38, RPL39L, RPL4, RPL41, RPL5, RPL6, RPL7, RPL7A, RPL7L1, RPL8, RPL9, RPLP0, RPLP1, RPLP2, RPN2, RPP14,
RPP21, RPP38, RPP40, RPRD1A, RPRD1B, RPRD2, RPRM, RPRML, RPS10, RPS10-NUDT3, RPS11, RPS12, RPS13, RPS14, RPS15, RPS15A, RPS16, RPS17, RPS18, RPS19, RPS19BP1, RPS2, RPS20, RPS21, RPS23,
RPS24, RPS25, RPS26, RPS27, RPS27L, RPS28, RPS29, RPS3, RPS3A, RPS5, RPS6, RPS6KA1, RPS6KA2, RPS6KA4, RPS6KA5, RPS6KB2, RPS6KC1, RPS7, RPS8, RPS9, RPTOR, RPUSD1, RPUSD2, RRAGA, RRAGC,
RRAGD, RRAS, RRAS2, RRBP1, RREB1, RRM1, RRM2, RRM2B, RRP1, RRP12, RRP15, RRP1B, RRP7A, RRP8, RRS1, RSAD1, RSAD2, RSBN1, RSBN1L, RSF1, RSL1D1, RSL24D1, RSPH14, RSPH3, RSPH4A,
RSPO1, RSPO2, RSPRY1, RSRC1, RSRC2, RSRP1, RSU1, RTBDN, RTCA, RTEL1, RTEL1-TNFRSF6B, RTF1, RTF2, RTKN, RTKN2, RTL10, RTL5, RTL8A, RTL8B, RTL8C, RTN1, RTN2, RTN3, RTN4, RTN4IP1,
RTN4R, RTN4RL1, RTN4RL2, RTP5, RTRAF, RTTN, RUBCN, RUBCNL, RUFY1, RUFY2, RUFY3, RUFY4, RUMY1, RUMY2, RUNDC1, RUNDC3A, RUNDC3B, RUNX1, RUNX1T1, RUNX2, RUNX3, RUSC1, RUSC2, RUSF1, RUVBL1,
RUVBL2, RWDD1, RWDD2A, RWDD2B, RWDD3, RWDD4, RXFP3, RXFP4, RXRA, RXRB, RXRG, RXYLT1, RYBP, RYK, RYR1, RYR2, RYR3, S100A1, S100A10, S100A11, S100A13, S100A2, S100A3, S100A4, S100A5,
S100P, S100PBP, S1PR1, S1PR2, S1PR5, SAAL1, SAC3D1, SACK1A, SACK1B, SACK1D, SACK1E, SACK1F, SACK1G, SACM1L, SACS, SAE1, SAFB, SAFB2, SALL1, SALL2, SAMD10, SAMD11, SAMD12, SAMD13, SAMD14,
SAMD15, SAMD3, SAMD4A, SAMD4B, SAMD5, SAMD8, SAMHD1, SAMM50, SAMTOR, SANBR, SAP130, SAP18, SAP30, SAP30BP, SAP30L, SAPCD2, SAR1A, SAR1B, SARAF, SARDH, SARM1, SARNP, SARS2, SART3, SASS6,
SAT1, SAT2, SATB1, SATB2, SAV1, SAXO1, SAXO2, SAXO4, SAXO5, SAXO6, SAYSD1, SBDS, SBF1, SBF2, SBK1, SBK2, SBNO1, SBNO2, SBSN, SC5D, SCAF11, SCAF4, SCAF8, SCAI, SCAMP1,
SCAMP2, SCAMP3, SCAMP4, SCAMP5, SCAND1, SCAND3, SCAP, SCAPER, SCARA3, SCARA5, SCARB1, SCARB2, SCARF1, SCARF2, SCD, SCD5, SCFD1, SCFD2, SCG3, SCG5, SCGB1C1, SCGB1D2, SCGB2A1, SCIN, SCLT1,
SCLY, SCMH1, SCML1, SCML2, SCN1B, SCN3B, SCN4B, SCN8A, SCN9A, SCNM1, SCNN1A, SCNN1G, SCO1, SCO2, SCP2, SCRIB, SCRN1, SCRN2, SCRN3, SCRT1, SCTR, SCUBE1, SCUBE2, SCX, SCYL2,
SCYL3, SDAD1, SDC1, SDC2, SDC3, SDC4, SDCBP, SDCBP2, SDCCAG8, SDE2, SDF2, SDF2L1, SDF4, SDHA, SDHAF1, SDHAF2, SDHAF3, SDHB, SDHC, SDHD, SDK1, SDK2, SDR39U1, SDSL, SEC11A,
SEC11C, SEC13, SEC14L1, SEC14L2, SEC14L3, SEC14L5, SEC16A, SEC22A, SEC22B, SEC22C, SEC23A, SEC23B, SEC24A, SEC24C, SEC24D, SEC31A, SEC31B, SEC61A1, SEC61A2, SEC61B, SEC61G, SEC62, SEC63, SECISBP2, SECISBP2L,
SECTM1, SEH1L, SEL1L, SEL1L2, SELENBP1, SELENOF, SELENOH, SELENOI, SELENOM, SELENON, SELENOO, SELENOS, SELENOT, SELENOW, SELL, SELPLG, SEMA3A, SEMA3B, SEMA3C, SEMA3E, SEMA3F, SEMA3G, SEMA4A, SEMA4B, SEMA4C,
SEMA4D, SEMA4F, SEMA4G, SEMA5B, SEMA6A, SEMA6C, SEMA6D, SEMA7A, SEMG2, SENP1, SENP2, SENP3, SENP6, SENP7, SENP8, SEPHS1, SEPSECS, SEPTIN1, SEPTIN10, SEPTIN11, SEPTIN2, SEPTIN3, SEPTIN4, SEPTIN5, SEPTIN7,
SEPTIN8, SEPTIN9, SERAC1, SERBP1, SERF2, SERGEF, SERHL2, SERINC1, SERINC2, SERINC3, SERINC4, SERP1, SERP2, SERPINA6, SERPINB1, SERPINB6, SERPINB8, SERPIND1, SERPINE1, SERPINE2, SERPINF1, SERPING1, SERPINH1, SERPINI1, SERTAD1,
SERTAD2, SERTAD3, SERTAD4, SERTM1, SESN1, SESN2, SESN3, SET, SETBP1, SETD1A, SETD1B, SETD2, SETD3, SETD4, SETD5, SETD6, SETD7, SETDB1, SETDB2, SETMAR, SETX, SEZ6, SEZ6L, SEZ6L2, SF1,
SF3A1, SF3A2, SF3A3, SF3B1, SF3B2, SF3B3, SF3B4, SF3B5, SF3B6, SFI1, SFMBT1, SFMBT2, SFN, SFPQ, SFR1, SFRP4, SFRP5, SFSWAP, SFT2D1, SFT2D2, SFT2D3, SFTPB, SFTPC, SFXN1, SFXN2,
SFXN3, SFXN4, SFXN5, SGCA, SGCE, SGF29, SGIP1, SGK1, SGK2, SGK3, SGMS1, SGMS2, SGO1, SGO2, SGPL1, SGPP1, SGPP2, SGSH, SGSM1, SGSM2, SGSM3, SGTB, SH2B1, SH2B2, SH2B3,
SH2D2A, SH2D3A, SH2D3C, SH2D4A, SH2D5, SH2D6, SH2D7, SH3BGR, SH3BGRL2, SH3BGRL3, SH3BP1, SH3BP2, SH3BP4, SH3BP5, SH3BP5L, SH3D19, SH3GL1, SH3GL3, SH3GLB1, SH3GLB2, SH3KBP1, SH3PXD2A, SH3PXD2B, SH3RF1, SH3RF2,
SH3RF3, SH3TC1, SHANK1, SHANK2, SHARPIN, SHB, SHBG, SHC1, SHC2, SHC4, SHF, SHFL, SHH, SHISA2, SHISA3, SHISA4, SHISA5, SHISAL2B, SHKBP1, SHLD2, SHLD3, SHMT1, SHMT2, SHOC2, SHOX2
